Organism: Rattus norvegicus
Source: Gene Ontology annotations
Aspect: molecular function
Evidence codes: IEA electronic annotation

Genes annotated directly (1):
- Fasn (fatty acid synthase): enables, IEA

GO term: phosphopantetheine binding
Binding to phosphopantetheine, the vitamin pantetheine 4'-(dihydrogen phosphate).
Identifier: GO:0031177
Parent terms: is a vitamin binding; is a anion binding; is a modified amino acid binding; is a sulfur compound binding
